# D-aspartate oxidase activity

Organism: Caenorhabditis elegans
Source: Gene Ontology annotations
Aspect: molecular function
Evidence codes: EXP inferred from experiment; IDA direct assay; IEA electronic annotation; ISS sequence or structural similarity

Catalysis of the reaction: D-aspartate + H2O + O2 = H2O2 + NH4+ + oxaloacetate.

Genes annotated directly (3):
- ddo-1 (D-aspartate oxidase 1;FAD dependent oxidoreductase domain-containing protein): enables, IDA PMID:17140416; EXP PMID:20564561; IDA PMID:20603179; EXP PMID:32376478; 1 more
- ddo-2 (D-aspartate oxidase 2): enables, IDA PMID:17140416; EXP PMID:20564561; IDA PMID:20603179; IEA
- ddo-3 (D-aspartate oxidase 3): enables, EXP PMID:20564561; IEA; ISS

Identifier: GO:0008445
Parent terms: is a D-amino-acid oxidase activity
